GO term: geranylgeranyl diphosphate biosynthetic process
Species: Homo sapiens
Database: Gene Ontology annotations
Description: The chemical reactions and pathways resulting in the formation of geranylgeranyl diphosphate.
Identifier: GO:0033386
Synonyms: geranylgeranyl diphosphate anabolism; geranylgeranyl diphosphate biosynthesis; geranylgeranyl diphosphate formation; geranylgeranyl diphosphate synthesis
Parent terms: is a phospholipid biosynthetic process; is a terpenoid biosynthetic process; is a geranylgeranyl diphosphate metabolic process
Aspect: biological process
Evidence codes: IEA electronic annotation

Genes annotated directly: involved in, IEA (8):
GGPS1, IDI1, HMGCS1, PMVK, HMGCR, FDPS, MVK, MVD
